# NADPH regeneration

Organism: Gallus gallus
Source: Gene Ontology annotations
Aspect: biological process
Evidence codes: IBA biological aspect of ancestor; IEA electronic annotation

A metabolic process that replenishes the cellular or compartmental pool of NADPH by transfer of reducing equivalents from a donor substrate to NADP+, independent of the route or compartment involved.

Genes annotated directly (3):
- ALDH1L2 (aldehyde dehydrogenase 1 family member L2): involved in, IEA
- NNT (nicotinamide nucleotide transhydrogenase): involved in, IBA
- PGD (phosphogluconate dehydrogenase): involved in, IEA

Further genes annotated to more specific terms (9):
- RBKS (ribokinase)
- TKT (transketolase)
- RPIA (ribose 5-phosphate isomerase A)
- TALDO1 (transaldolase 1)
- PGLS (6-phosphogluconolactonase)
- SHPK (sedoheptulokinase)
- RPEL1 (ribulose-5-phosphate-3-epimerase like 1)
- H6PD (hexose-6-phosphate dehydrogenase (glucose 1-dehydrogenase))
- PRPS2 (phosphoribosyl pyrophosphate synthetase 2)

Identifier: GO:0006740
Synonyms: NADP (reduced) regeneration; NADPH replenishment; reduced NADP regeneration; reduced nicotinamide adenine dinucleotide phosphate regeneration
Parent terms: is a generation of precursor metabolites and energy; is a NADP+ metabolic process
Child terms with annotated genes: pentose-phosphate shunt (10); pentose-phosphate shunt, oxidative branch (3)
